# GOMF_AMP_KINASE_ACTIVITY

Organism: Mus musculus
Source: MSigDB 2026.2.Mm, GO molecular function

AMP kinase activity

Members (10):
- Ak6 (adenylate kinase 6)
- Gm17949 (predicted gene, 17949)
- Ak4 (adenylate kinase 4)
- Ak5 (adenylate kinase 5)
- Ak8 (adenylate kinase 8)
- Ak9 (adenylate kinase 9)
- Ak7 (adenylate kinase 7)
- Ak2 (adenylate kinase 2)
- Ak1 (adenylate kinase 1)
- Ak3 (adenylate kinase 3)

Exact source: GO:0004017
